Phenotype: chemical compound accumulation: increased (glutathione disulfide)
Species: Saccharomyces cerevisiae S288C
Database: Saccharomyces Genome Database phenotype annotations
Parent terms: is a chemical compound accumulation: increased

Genes whose perturbation gives this phenotype (7):
- ALD6 (aldehyde dehydrogenase (NADP(+)) ALD6): null, classical genetics, glucose-containing, increased levels of glutathione disulfide in the null mutant compared to wt after 24 hours during re PMID:39273244
- ATM1 (ATP-binding cassette Fe/S cluster precursor transporter ATM1): null, classical genetics PMID:9428742
- PRX1 (thioredoxin peroxidase PRX1): null, classical genetics, treated with cadmium (100 uM), levels of oxidized GSSG elevated in the cytoplasm and mitochondria PMID:19332553
- PUP2 (proteasome core particle subunit alpha 5): reduction of function, classical genetics, YPG, increased glutathione disulfide (GSSG), as well as a reduced GSH/GSSG ratio in glycerol-grown cells; PMID:40180294
- SIT4 (type 2A-related serine/threonine-protein phosphatase SIT4): conditional, classical genetics, permissive temperature (25°C) PMID:18357452
- YFH1 (ferroxidase): null, classical genetics PMID:18562474
- ZWF1 (glucose-6-phosphate dehydrogenase): null, classical genetics, glucose-containing, increased levels of reduced glutathione disulfide in the null mutant compared to wt after 12 hours i PMID:39273244
